# Paragigantocellular reticular nucleus

Organism: Mus musculus
Source: Enrichr library Allen Brain Atlas
Set type: genes expressed above or below the brain average in a brain structure
Resource: http://www.brain-map.org/

Up-regulated or higher (301):
Aanat, Aass, Abca7, Abtb2, Accs, Acrbp, Actbl2, Adam19, Adgre1, Agr2, Ahsg, Alg9, Apoa1, Apoa5, Ar, Asb11, Asb9, Atp4b, Awat1, Axin1, Barhl1, Best2, Bik, Birc3, Bpifc,
C10ORF2, C10ORF62, C16ORF62, C16ORF78, C1ORF74, C20ORF195, C2cd4a, C8ORF74, Calcb, Calcr, CALML5, Casp8ap2, Cass4, Cav1, Cavin1, Ccdc34, Ccne2, Ccs, Cd300lf, Cd79b, Ciao2a, Cideb, Cln8, Ccr4, Col14a1,
Col9a1, Crbn, Crygb, Crygs, Cyp1b1, Cyp2e1, Dapl1, Dbh, Ddb2, Ddx60, Det1, Dkk4, Dlx2, Crp, Dmrta1, Dnai7, Dnali1, Dnase1, Dock8, Dpysl4, Edaradd, Edem1, Egf, Engase, Evx2,
Exosc1, Fam169a, FAM90A1, Fars2, Fbxo17, Fcgbp, Fgfr4, Flt3l, Fmn1, Folr2, Foxa3, Foxl1, Foxr1, Frg1, Frs3, Fshb, Galnt4, Gba1, Gbx2, Ghrh, Gna14, Golga4, Gp9, Gpha2, Gphb5,
Gpn3, Gpr183, Gpx7, Grap2, Grin3b, Gsdmd, Gsdme, Gtf3a, Gucy2f, H3c8, Hal, Hand1, Hcrtr2, Heatr6, Hebp2, Hectd3, Herc6, Hilpda, HLA-A, Hmx1, Hnrnpr, Hpx, Il10ra, Il12rb1, Il18rap,
Il6ra, Ing1, Ints9, Irf6, Irf7, Irgm1, Itpr3, Kcna10, Kcna7, Kcnk18, Kctd5, Kdm5d, KIAA1324L, Klhl8, Klk10, Krt28, Krt4, Lims1, LOC100505478, Lrp2, Mall, Mapk12, Mboat1, Mbtps2, Mcc,
Med8, Mmp3, Mospd3, Mrpl33, MS4A6A, Msgn1, Msto1, Myo1a, Myo1g, Nek11, Nfe2l2, Nod2, Myc, Nr1h3, Nrap, Nrg4, Ofd1, Or13g1, Or1d2, Or2c1, Or4c3, Or4m1, Or51d1, P2ry14, Pank2,
Parp16, Parvb, Pbx1, Pcnx3, Pcyt1b, Pde8a, Pdik1l, Pdilt, Pdss2, Pdzk1, Pgc, Ggt1, Phkg1, Phox2a, Pik3cg, Pilrb1, Plac8, Pou4f1, Pou4f3, Ppp1r27, Prkab1, Prkd3, Prodh2, Prrg1, Prrg4,
Prrx2, Prss35, Prss42, Pspn, Pter, Ptpn18, Rab32, Rab44, Rap2c, Rbm4b, Rcc1l, Relb, Rgsl1, Rnf213, Rpia, Rwdd2b, S100a10, S1pr3, Samd3, Scn9a, Sema4a, Sema5b, Setbp1, Sfrp2, Shq1,
Shroom1, Siah3, Slc10a5, Slc11a2, Slc15a5, Slc16a6, Slc1a7, Slc25a47, Slc33a2, Slc6a14, Smpx, Snx8, Sox5, Spata9, Spint4, Spn, Srms, St8sia4, Stox1, Sycn, Sycp3, Taf1d, Tal2, Tap1, Tas1r3,
TAS2R1, TAS2R60, TAS2R7, Tbx15, Tekt4, Tex28, Thada, Thtpa, Tigd4, Tiprl, Tjp3, Tm7sf2, Tmc1, Tmc3, Tmco5a, Tnfrsf11b, Tnfrsf1a, Tnni3, Tnni3k, Tnnt2, Top2a, Tph2, Trdn, Trim28, Trim36,
Tshr, Ttbk1, Ttc9c, Ucp3, Umodl1, Usp50, Utf1, Vac14, Wbp2nl, Wdfy4, Wdr72, Wdr89, Wnt10b, Wnt8b, Xpnpep2, Yipf7, Zbtb6, Zdhhc21, Zdhhc4, Zfp511, Zfp618, Zfp69, ZNF208, ZNF362, ZNF559-ZNF177,
Zp2

Down-regulated or lower (300):
Abhd13, Acin1, Acot2, Acox1, Adgrl3, Ahsa1, Ak1, Alas1, Alcam, Aldh3a2, Alx4, Ano1, Ap3m2, Api5, Apip, Aplp2, Arhgap44, Armc1, Armc5, Asrgl1, Atat1, Atp1b2, Atp6v0a2, Barhl2, Bclaf1,
Bgn, Blk, Bptf, C12ORF55, C19ORF45, C1ORF43, C1qc, C6ORF222, C9ORF152, Cacna1d, Cavin3, Ccl24, Cct2, Cd200r1l, Cd47, Cdc27, Cdc42bpa, Cdk17, Cdk5, Cdx1, Chd3, Chrna9, Cilk1, Cirbp, Cirsr,
Clic1, Clip2, Clk4, Clnk, Cnot3, Cpox, Cryzl1, Ctdsp2, Ctnnb1, Ctsh, Cul1, Dctn1, Dgat2, Dis3l2, Dnm1, Drap1, Dscam, Dus3l, E2f1, Edc4, Eef1g, Eif2ak2, Eif3c, Eif4ebp1, Elmo2,
Eps8l2, Ereg, Ero1a, Esam, Esco1, Fam20a, Fbh1, Fbxl14, Fbxo25, Fbxo4, Fcsk, Fgf14, Fkbp15, Fkbp1a, Flcn, Fxn, Fxr2, Gabbr1, Gabra1, Gdi1, Gga1, Gja1, Gjc1, Glipr1l2, Gpr162,
Gria1, Gria2, Grin2b, Has2, Hmg20a, Hnrnpk, Hnrnpl, Hnrnpu, Iffo2, Ifnar1, Ift38, Imp3, Igfbpl1, Igsf8, Il10rb, Ilk, Itm2c, Itpr1, Kcnf1, Kcnj9, KIAA0100, Klf4, Klhl22, Krabd3, Kri1,
Kynu, Laptm5, Lhx9, Limd2, Lin37, Lrrc4b, Maff, Malt1, Map3k12, Mapk8ip1, Mat2a, Matr3, Mdh1, Med17, Mettl25b, Mlf2, Mllt1, Mprip, Mpv17l2, Mri1, Mrpl2, Psap, Mtmr4, Myt1l, Naa35,
Ncln, Ndel1, Nedd8, Nell2, Neu3, Nhlh2, Nktr, Nob1, Npr2, Nr2f2, Nucks1, Nxph3, Oaf, Olig2, Optc, Osbp2, Otud6a, P3h3, P4hb, Pabir1, Paf1, Parp8, Pcdh19, Pcmtd2, Pdcd4,
Pdha1, Pdss1, Pdx1, Pdxp, Pdzd4, Pes1, Pgpep1, Pigs, Pik3r2, Pisd, Pla2g4e, Plagl1, Plcl2, Pmvk, Pomgnt1, Pou3f2, Ppa2, Ppic, Ppp2r2c, Ppp3cb, Ppp6r2, Ppp6r3, Prkg1, Prpf6, Prrc2a,
Prrc2c, Psmc3ip, Psmd3, Pten, Pthlh, Ptk2, Lars1, Puf60, Qrfpr, Rab11b, Rangap1, Rbm34, Retreg2, Rgl1, Rhbdl1, Rhpn2, Rpf2, Rplp0, Rps25, Rps3, Rtn4, Sbf1, Scg5, Sdhc, Senp2,
Serpinb11, Serpine2, Sap130, Sgms1, Sh2b1, Shank2, Sidt2, Sike1, Six2, Slc10a2, Slc17a9, Slc25a27, Slc27a1, Slc35a1, Slc39a7, Slc46a2, Slc6a1, Slc71a2, Slc7a4, Slf2, Smap2, Smarcc2, Snap25, Sobp, Sos1,
Spag5, Spag7, Spink1, Srsf6, St6gal1, Stk25, Syne1, Syngap1, Syngr2, Tafa3, Tbce, Tdrkh, Tef, Thrap3, Tial1, Tmc8, Tmed10, Tmem108, Tmem132a, Tmem68, Tnrc6b, Tob1, Top2b, Tpsg1, Trank1,
Tril, Tspan15, Ttyh1, Tubgcp5, Ubp1, UGT1A4, Unc80, Utp23, Vegfa, Vldlr, Vtn, Whr1, Ythdf3, Zcchc18, Zfp12, Zfp207, Zfp239, Zfp36l1, Zfp428, Zfp664, Zfp74, Zhx2, ZNF780A, Zp1, Zscan5b
